GO term: rhodopsin metabolic process
Species: Rattus norvegicus
Database: Gene Ontology annotations
Description: The chemical reactions and pathways involving rhodopsin, a brilliant purplish-red, light-sensitive visual pigment found in the rod cells of the retinas.
Identifier: GO:0046154
Synonyms: rhodopsin metabolism
Parent terms: is a protein metabolic process; is a eye pigment metabolic process
Aspect: biological process
Evidence codes: IMP mutant phenotype

Genes annotated directly (1):
- Grk3 (G protein-coupled receptor kinase 3): involved in, IMP PMID:17573483
